GO term: uroporphyrinogen III biosynthetic process
Species: Mus musculus
Database: Gene Ontology annotations
Description: The chemical reactions and pathways resulting in the formation of uroporphyrinogen III.
Identifier: GO:0006780
Synonyms: uroporphyrinogen III anabolism; uroporphyrinogen III biosynthesis; uroporphyrinogen III formation; uroporphyrinogen III synthesis
Parent terms: is a porphyrin-containing compound biosynthetic process; is a carboxylic acid biosynthetic process; is a uroporphyrinogen III metabolic process
Aspect: biological process
Evidence codes: IBA biological aspect of ancestor; IEA electronic annotation; ISO sequence orthology

Genes annotated directly (1):
- Uros (uroporphyrinogen III synthase): involved in, IBA; ISO; IEA
